PC(24:1(15Z)/20:4(5Z,8Z,11Z,14Z))
Homo sapiens, Harmonizome dataset HMDB Metabolites of Enzymes

Link: http://www.hmdb.ca/metabolites/HMDB08805
Set type: metabolite
Association: protein-metabolite associations by manual literature curation
Measurement: association by literature curation

Genes (77):
ABCB4 APOA5 ARFGAP1 ATP10A ATP10B ATP10D ATP11A ATP11B ATP11C ATP8A1 ATP8A2 ATP8B1 ATP8B2 ATP8B3 ATP8B4 ATP9A BDH1 CEPT1 CHKA CHPT1 CLC LCAT LPCAT1 LPCAT2 LPCAT3
LRAT LYPLA1 LYPLA2 MOGAT2 PCTP PCYT1A PCYT1B PEBP1 PEBP4 PEMT PITPNA PITPNB PITPNM1 PITPNM2 PITPNM3 PLA2G10 PLA2G12A PLA2G12B PLA2G15 PLA2G1B PLA2G2A PLA2G2C PLA2G2D PLA2G2E PLA2G2F
PLA2G3 PLA2G4A PLA2G4B PLA2G4C PLA2G4D PLA2G4E PLA2G4F PLA2G5 PLA2G6 PLB1 PLCD3 PLD1 PLD2 PLD3 PLD4 PLD6 PLSCR1 PLSCR2 PLSCR3 PLSCR4 PLSCR5 PLTP PNPLA6 PTDSS1 SCGB1A1
SGMS1 SGMS2
